PMC2915629__F4
Homo sapiens, Harmonizome dataset PFOCR Pathway Figure Associations 2024

Identification of RON-targeting genes (Pathway Figure Optical Character Recognition, )

Study: PMC2915629
Link: https://pfocr.wikipathways.org/figures/PMC2915629__F4.html
Set type: pathway
Association: protein-pathway associations extracted from figures in published literature
Measurement: association by literature curation

Genes (19):
- RB1 (RB transcriptional corepressor 1)
- NFIC (nuclear factor I C)
- SLC6A2 (solute carrier family 6 member 2)
- TP53BP2 (tumor protein p53 binding protein 2)
- YY1 (YY1 transcription factor)
- ATF3 (activating transcription factor 3)
- UBC (ubiquitin C)
- HOXA11 (homeobox A11)
- MAPT (microtubule associated protein tau)
- HCFC1 (host cell factor C1)
- TCF3 (transcription factor 3)
- PTPRU (protein tyrosine phosphatase receptor type U)
- GHR (growth hormone receptor)
- PRKCZ (protein kinase C zeta)
- RBBP6 (RB binding protein 6, ubiquitin ligase)
- FOS (Fos proto-oncogene, AP-1 transcription factor subunit)
- LMX1B (LIM homeobox transcription factor 1 beta)
- JUN (Jun proto-oncogene, AP-1 transcription factor subunit)
- FGFR3 (fibroblast growth factor receptor 3)
